Ectoderm cells, Blastoid
Mus musculus, singleCellBase

Subtypes: Mural trophectoderm; Polar trophectoderm; Trophectoderm
Papers: Self-Organization of Mouse Stem Cells into an Extended Potential Blastoid
Tissue: Blastoid

Markers, PMID 31846649 (1):
Gata2

Markers, PMID 31846649 (7):
- Cdx2 (caudal type homeobox 2)
- Cpne3 (copine III)
- Ddah1 (dimethylarginine dimethylaminohydrolase 1)
- Eomes (eomesodermin)
- Essrb
- Pou3f1 (POU domain, class 3, transcription factor 1)
- Utf1 (undifferentiated embryonic cell transcription factor 1)

Markers, PMID 31846649 (1):
Krt8
